ZFP57 (ZFP57 zinc finger protein)
Homo sapiens, ChEA3 tissue library, osteoblast

Content: genes co-expressed with the factor in samples of this tissue

Co-expressed genes (300):
FTLP17 SLC6A10P AC136616.1 RPL23AP73 AC133551.1 GYG1P2 LCN9 TP53TG3F PCDHA11 CH507-254M2.5 OR7E1P BMS1P8 IMMP1LP3 ESX1 TP53TG3B DOC2GP SPARCL1 PPP1R3A SLC30A8 RP11-740C1.2 CCL3P1 RP11-588L15.1 OR13D3P CTD-2015B23.2 TP53TG3
H2BC27P SUCNR1 CA15P1 FBP2 HMGN1P37 ZNF467 OC90 HMGB1P4 MMP23B HTR2B RNASEH1P2 CBY2 RP11-114H24.4 EDN2 RNASEH1P1 CACNA1B VN2R10P LHX8 RP1-139D8.6 SHC2 LRIT2 RP11-63E16.1 PKP2 TRIML2 BMS1P13
BMS1P10 RP11-17M15.2 SPEM2 DCHS2 PCDHA7 RP11-14I2.2 PCDHAC1 MRPL57P8 CTD-2313J17.3 SLC18A3 TP53TG3C AC255361.1 OBSCN-AS1 C1orf87 RP11-445P17.6 TGFBR3L SETP3 DDX11L16 HNRNPKP3 COL18A1 KLHL30 KCNH8 B4GALNT4 RP11-640M9.4 SYT8
FCGBP AC072052.7 HAUS1P1 CTAGE10P RP11-259P6.3 RP11-24C14.1 AL031664.1 ABCB1 RP5-1158E12.2 GPR63 MIOX DDX11L5 RP11-72I8.2 RGPD2 S100A7 AP000343.1 FP325317.1 MFRP AC007237.2 DNM1P31 TM6SF1 CTC-505O3.1 PCDHGB6 RP11-452K12.6 TRIML1
RP11-1166P10.7 RP11-691N7.6 RP11-420H19.3 DUSP22 RP11-644F5.12 MIR1915HG TMEM63C MTATP6P27 BRSK2 PKIB RAP1BP3 PNMT SH2D3C RP4-612C19.1 C2CD4C RP11-94D20.1 ATP2B3 LRRC24 EFCAB9 PGGHG KRT18P14 GLP2R YRDCP1 TBX1 FO538757.2
CADM2 PGBD4P8 FBXO2 ZFP42 COL4A5 CROCCP1 SPINK5 CALCR SPON2 C11orf71 CHAT CLSTN2 PCDHB2 PRSS44P AMN ADA2 PNCK SFTPC RGPD1 CCNP KCNK3 RPL9P18 WNT6 TOP1P1 F2R
BNIP3P4 YPEL2 PCDHA2 CSPG4P13 SLC17A1 AL450992.6 RP11-861L17.2 STK10 ITIH3 RPL31P50 DYSF APOOP5 RP11-350D17.3 XXCOS-LUCA11.5 RP11-147B8.1 CDC42EP5 PCDHA10 PPP1R12BP1 BFSP1 CSPG4 SLC25A6P2 PCDHA12 MAMDC2 CTC-490E21.12 NKD1
MOV10L1 KLHL38 IP6K3 IL31RA FAM204BP HES4 DDX11L1 KCNA5 CLDN6 TACSTD2 FAM89A STYXL2 OPN3 RP11-11C20.1 CELSR3 TMEM151A AC104073.1 CTD-2544L4.1 RP11-460N11.2 GNA14 DNM1P34 ADGRG4 KRT81 SLC13A1 AC009133.22
SLC25A5P5 COL4A6 GOLGA8K C5orf67 FMR1NB RP11-851M3.1 STAG3L1 RPL23AP88 RP11-574E24.3 AP000304.12 ANKRD20A9P F2RL2 NACAP8 CTD-2620I22.2 PROZ ZNF579 FBN2 AC068044.1 C19orf18 RP11-307E17.9 ANXA3 XXBAC-BPGBPG34I8.1 HIF3A ABRA HNRNPA1P47
METTL15P3 DMD MADCAM1 GOLGA8S ISYNA1 EVA1B UFSP1 IGSF1 RP11-460E7.8 RP11-23F23.3 DDX11L9 DUSP8P1 FZD2 AP000350.10 NR2F6 RP11-578F21.10 CNN2P7 RP11-550F7.1 TTYH3 CTB-50E14.5 TRIM67 ZNF890P EPHX3 GLT8D2 MYADML2
RP11-64B16.2 LCN12 MTCO3P43 CICP2 PLK5 GLULP4 ACHE RASSF4 COL9A3 NUPR2 ZNF497 BCRP1 IGFBP7 CICP3 RPS12P28 BNIP3P3 PHGR1 LGI3 COL9A2 CHURC1 SSPOP RP3-497J21.1 SERPINA3 RPL23AP35 RP4-800M22.2
KRTAP5-1 FDPSP2 RNASEK-C17orf49 IGDCC4 MMRN1 AC027612.6 GAPDHP22 SOWAHB PRSS16 PRKCE JUND RASL10B RP11-114H24.2 TMEM187 PLXDC1 RP11-419L20.2 TMEM238 AC254560.1 KLF5 NAALAD2 CTD-3092A11.3 UPK3BP1 PVALEF HMGN2P15 LEMD2
